Set: Wells syndrome
Species: Homo sapiens
Database: Enrichr library Rare Diseases GeneRIF Gene Lists
Set type: genes associated with a disease
Resource: https://www.ncbi.nlm.nih.gov/gene/about-generif

Genes (14):
- TNFRSF1A (TNF receptor superfamily member 1A)
- TP63 (tumor protein p63)
- BTK (Bruton tyrosine kinase)
- IL6 (interleukin 6)
- PRG2 (proteoglycan 2, pro eosinophil major basic protein)
- NOD2 (nucleotide binding oligomerization domain containing 2)
- IL1B (interleukin 1 beta)
- NLRP3 (NLR family pyrin domain containing 3)
- PYCARD (PYD and CARD domain containing)
- FGFR2 (fibroblast growth factor receptor 2)
- PERP (p53 apoptosis effector related to PMP22)
- MEFV (MEFV innate immunity regulator, pyrin)
- HNRNPAB (heterogeneous nuclear ribonucleoprotein A/B)
- NLRP1 (NLR family pyrin domain containing 1)
